Organism: Danio rerio
Source: Alliance of Genome Resources disease annotations
Evidence codes: IEA electronic annotation

Associated genes (1):
- intu (inturned planar cell polarity protein): implicated via orthology, IEA based on INTU (Hsa)

Disease: orofaciodigital syndrome XVII
An orofaciodigital syndrome that has material basis in homozygous mutation in the INTU gene on chromosome 4q28.
Identifier: DOID:0080289
Synonyms: OFD17; OFDS XVII; oral-facial-digital syndrome, type XVII; OROFACIODIGITAL SYNDROME 17
Parent terms: is a autosomal recessive disease; is a orofaciodigital syndrome
